Kinase: CDK14 (cyclin dependent kinase 14)
Organism: Homo sapiens
Source: KEA3, BioGRID 2021 library
Content: binding partners from BioGRID

Interacting proteins (31):
ANLN, CAMK1, CCND3, CCNY, CDK14, CDK17, CDK5, CDKL2, CDKN1A, CILK1, EGLN3, ELL3, FBXO7, FGR, GDE1, HEXIM1, HNRNPL, HRAS, HSP90AA1, HSP90AA5P, IGHA2, KIF14, KIF20A, KRAS, LARP7,
LDLR, RB1, RBM14, SEPTIN8, TOP1, VIRMA
